Organism: Homo sapiens
Source: miEAA, GO Annotations indirect mature

microRNAs (247):
hsa-miR-1295a, hsa-miR-302c-3p, hsa-miR-6891-5p, hsa-miR-3617-5p, hsa-miR-665, hsa-miR-6880-3p, hsa-miR-21-5p, hsa-miR-4505, hsa-miR-6501-5p, hsa-miR-186-5p, hsa-miR-520c-3p, hsa-miR-4433a-3p, hsa-miR-3157-3p, hsa-miR-4768-3p, hsa-miR-519d-3p, hsa-miR-519d-5p, hsa-miR-1245b-5p, hsa-miR-20a-5p, hsa-miR-3650, hsa-miR-6797-5p, hsa-let-7a-5p, hsa-miR-4271, hsa-miR-106a-5p, hsa-miR-136-3p, hsa-miR-7106-5p,
hsa-miR-6132, hsa-let-7e-5p, hsa-miR-6806-3p, hsa-miR-373-3p, hsa-miR-489-3p, hsa-miR-6771-5p, hsa-miR-664a-5p, hsa-miR-302d-3p, hsa-miR-935, hsa-miR-6773-3p, hsa-miR-6771-3p, hsa-miR-4745-5p, hsa-miR-222-3p, hsa-miR-140-3p, hsa-miR-378j, hsa-miR-1249-5p, hsa-miR-10a-5p, hsa-miR-155-5p, hsa-miR-4658, hsa-miR-4649-3p, hsa-miR-3689a-3p, hsa-miR-4725-3p, hsa-miR-6129, hsa-miR-6803-3p, hsa-miR-4481,
hsa-miR-143-5p, hsa-miR-6848-3p, hsa-miR-520e-3p, hsa-miR-874-3p, hsa-miR-519e-5p, hsa-miR-324-5p, hsa-miR-5698, hsa-miR-4756-5p, hsa-miR-6795-5p, hsa-miR-6785-5p, hsa-let-7c-5p, hsa-miR-1-3p, hsa-miR-6746-5p, hsa-miR-3652, hsa-miR-6799-5p, hsa-miR-4438, hsa-miR-4478, hsa-miR-7843-5p, hsa-miR-185-5p, hsa-miR-4736, hsa-miR-1273h-5p, hsa-miR-6867-5p, hsa-miR-149-3p, hsa-miR-6130, hsa-miR-5787,
hsa-miR-302b-3p, hsa-miR-6770-5p, hsa-miR-6808-5p, hsa-miR-6879-3p, hsa-miR-149-5p, hsa-miR-505-5p, hsa-miR-96-3p, hsa-miR-125b-5p, hsa-miR-4722-5p, hsa-miR-6836-5p, hsa-miR-3688-5p, hsa-miR-6884-5p, hsa-miR-6127, hsa-miR-4731-5p, hsa-miR-454-5p, hsa-miR-891a-3p, hsa-miR-122-5p, hsa-miR-4632-5p, hsa-miR-504-3p, hsa-miR-1911-3p, hsa-miR-7160-5p, hsa-miR-511-3p, hsa-miR-6893-5p, hsa-miR-193b-5p, hsa-miR-5690,
hsa-miR-548ba, hsa-miR-941, hsa-miR-1238-5p, hsa-miR-520a-3p, hsa-miR-7150, hsa-miR-129-5p, hsa-miR-6812-3p, hsa-miR-4739, hsa-miR-92a-3p, hsa-miR-3922-5p, hsa-miR-5007-5p, hsa-miR-644a, hsa-miR-17-5p, hsa-miR-296-3p, hsa-miR-1289, hsa-miR-541-5p, hsa-miR-4673, hsa-miR-106b-5p, hsa-miR-1306-3p, hsa-miR-520d-3p, hsa-miR-515-5p, hsa-miR-570-5p, hsa-miR-4514, hsa-miR-484, hsa-miR-8485,
hsa-miR-5580-3p, hsa-miR-7151-3p, hsa-miR-3135b, hsa-miR-3937, hsa-miR-6081, hsa-miR-6735-5p, hsa-miR-1260b, hsa-miR-6780a-5p, hsa-miR-4428, hsa-miR-335-5p, hsa-miR-3672, hsa-miR-3928-5p, hsa-miR-1321, hsa-miR-6790-5p, hsa-miR-6883-5p, hsa-miR-598-3p, hsa-miR-4728-5p, hsa-miR-6785-3p, hsa-miR-6839-5p, hsa-miR-520g-3p, hsa-miR-877-3p, hsa-miR-4763-3p, hsa-miR-18b-3p, hsa-miR-328-5p, hsa-miR-760,
hsa-miR-215-3p, hsa-miR-4797-5p, hsa-miR-3142, hsa-miR-4747-3p, hsa-miR-6499-3p, hsa-miR-1225-5p, hsa-miR-6780b-5p, hsa-miR-3192-5p, hsa-miR-625-5p, hsa-miR-3689b-3p, hsa-miR-4430, hsa-miR-6778-3p, hsa-miR-6887-5p, hsa-miR-6855-5p, hsa-miR-193b-3p, hsa-miR-4747-5p, hsa-miR-93-5p, hsa-miR-4423-5p, hsa-miR-3198, hsa-miR-30a-5p, hsa-miR-4692, hsa-miR-4758-5p, hsa-miR-5196-5p, hsa-miR-339-5p, hsa-miR-372-3p,
hsa-miR-4794, hsa-miR-512-3p, hsa-miR-520b-3p, hsa-miR-548ag, hsa-miR-485-5p, hsa-miR-3927-5p, hsa-miR-302a-3p, hsa-miR-4695-3p, hsa-let-7b-5p, hsa-miR-192-5p, hsa-miR-3173-3p, hsa-miR-5695, hsa-miR-7109-5p, hsa-miR-20b-5p, hsa-miR-6760-3p, hsa-miR-1229-3p, hsa-miR-223-5p, hsa-miR-6796-3p, hsa-miR-4645-5p, hsa-miR-150-5p, hsa-miR-6864-3p, hsa-miR-4436b-3p, hsa-miR-3929, hsa-miR-8055, hsa-miR-4433b-3p,
hsa-miR-6514-5p, hsa-miR-520h, hsa-miR-186-3p, hsa-miR-216b-3p, hsa-miR-4309, hsa-miR-125a-5p, hsa-miR-548ai, hsa-miR-16-5p, hsa-miR-641, hsa-miR-3919, hsa-miR-5704, hsa-miR-5693, hsa-miR-6131, hsa-miR-8082, hsa-miR-6842-3p, hsa-miR-124-3p, hsa-miR-3170, hsa-miR-4294, hsa-miR-215-5p, hsa-miR-1296-5p, hsa-miR-6885-5p, hsa-miR-4510, hsa-miR-615-3p, hsa-miR-6779-5p, hsa-miR-6879-5p,
hsa-miR-30b-3p, hsa-miR-526b-3p, hsa-miR-940, hsa-miR-1827, hsa-miR-1207-5p, hsa-miR-34a-5p, hsa-miR-409-3p, hsa-miR-744-3p, hsa-miR-3665, hsa-miR-4534, hsa-miR-3663-5p, hsa-miR-3689c, hsa-miR-302e, hsa-miR-4533, hsa-miR-766-5p, hsa-miR-6133, hsa-miR-574-5p, hsa-miR-92a-2-5p, hsa-miR-5589-5p, hsa-miR-6843-3p, hsa-miR-342-3p, hsa-miR-7155-5p

microRNA set: rRNA transcription (GO:0009303)
